CATECHOLAMINERGIC POLYMORPHIC VENTRICULAR TACHYCARDIA
Homo sapiens, Enrichr library ClinVar 2025

Set type: genes associated with a disease
Resource: https://www.ncbi.nlm.nih.gov/clinvar/

Genes (9):
- VANGL1 (VANGL planar cell polarity protein 1)
- ANK2 (ankyrin 2)
- TRDN (triadin)
- MYBPC3 (myosin binding protein C3)
- RYR2 (ryanodine receptor 2)
- CASQ2 (calsequestrin 2)
- CALM1 (calmodulin 1)
- TECRL (trans-2,3-enoyl-CoA reductase like)
- TRPM4 (transient receptor potential cation channel subfamily M member 4)
